# regulation of B cell differentiation

Organism: Bos taurus
Source: Gene Ontology annotations
Aspect: biological process
Evidence codes: IEA electronic annotation; ISS sequence or structural similarity

Any process that modulates the frequency, rate or extent of B cell differentiation.

Genes annotated directly (5):
- FCRL3 (Fc receptor like 3): involved in, IEA
- IKZF3 (IKAROS family zinc finger 3): involved in, ISS
- NFAM1 (NFAT activating protein with ITAM motif 1): involved in, IEA
- TLR9 (toll like receptor 9): involved in, IEA; ISS
- ZFP36L2 (ZFP36 ring finger protein like 2): involved in, IEA

Further genes annotated to more specific terms (10):
MMP14 DDRGK1 PCID2 A0AAF6ZDH4 CD27 NCKAP1L STAT5A STAT5B XBP1 SYK

Identifier: GO:0045577
Synonyms: regulation of B lymphocyte differentiation; regulation of B-cell differentiation; regulation of B-lymphocyte differentiation
Parent terms: is a regulation of lymphocyte differentiation; is a regulation of B cell activation
Regulates: regulates B cell differentiation
Child terms with annotated genes: negative regulation of B cell differentiation (1); positive regulation of B cell differentiation (9); regulation of plasma cell differentiation (2)
